Organism: Homo sapiens
Source: Harmonizome dataset DISEASES Text-mining Gene-Disease Association Evidence Scores
Set type: disease
Association: gene-disease associations from automated text-mining of biomedical literature
Measurement: association by text-mining

Genes (40):
- GUSB (glucuronidase beta)
- M6PR (mannose-6-phosphate receptor, cation dependent)
- TAX1BP1 (Tax1 binding protein 1)
- ARSD (arylsulfatase D)
- ARSH (arylsulfatase family member H)
- DIO3 (iodothyronine deiodinase 3)
- PTOV1 (PTOV1 extended AT-hook containing adaptor protein)
- CAV2 (caveolin 2)
- ARSL (arylsulfatase L)
- IGF2R (insulin like growth factor 2 receptor)
- HEXA (hexosaminidase subunit alpha)
- FCGRT (Fc gamma receptor and transporter)
- IDUA (alpha-L-iduronidase)
- SLC25A4 (solute carrier family 25 member 4)
- MANBA (mannosidase beta)
- CTSS (cathepsin S)
- GLB1 (galactosidase beta 1)
- TRIM37 (tripartite motif containing 37)
- EEF1A1P6 (eukaryotic translation elongation factor 1 alpha 1 pseudogene 6)
- CTSB (cathepsin B)
- SUCLG2 (succinate-CoA ligase GDP-forming subunit beta)
- ARSB (arylsulfatase B)
- MGAT4C (MGAT4 family member C)
- MCOLN1 (mucolipin TRP cation channel 1)
- DLK1 (delta like non-canonical Notch ligand 1)
- EEF1A1 (eukaryotic translation elongation factor 1 alpha 1)
- MRC1 (mannose receptor C-type 1)
- NES (nestin)
- F9 (coagulation factor IX)
- OTC (ornithine transcarbamylase)
- LAX1 (lymphocyte transmembrane adaptor 1)
- TYK2 (tyrosine kinase 2)
- IGF2 (insulin like growth factor 2)
- CHIT1 (chitinase 1)
- VCAN (versican)
- GLS (glutaminase)
- PGK1 (phosphoglycerate kinase 1)
- PGRMC1 (progesterone receptor membrane component 1)
- HGF (hepatocyte growth factor)
- LAMP1 (lysosome associated membrane protein 1)

Gene set: sly syndrome
A mucopolysaccharidosis characterized by a deficiency of the lysosomal enzyme beta-glucuronidase resulting in the inability to degrade glucuronic acid-containing glycosaminoglycans. (Human Disease Ontology, DOID_12803)
